Organism: Mus musculus
Source: miEAA, miRPathDB GO Biological process mature

microRNAs (6):
mmu-miR-125b-2-3p mmu-miR-148a-3p mmu-miR-148b-3p mmu-miR-152-3p mmu-miR-1960 mmu-miR-201-5p

microRNA set: chorio-allantoic fusion
